# purine ribonucleoside monophosphate metabolic process

Organism: Homo sapiens
Source: Harmonizome dataset GO Biological Process Annotations 2023
Set type: biological process
Association: gene-biological process associations from curated gene annotations
Measurement: association by literature curation

The chemical reactions and pathways involving purine ribonucleoside monophosphate, a compound consisting of a purine base linked to a ribose sugar esterified with phosphate on the sugar. (Gene Ontology, GO_0009167)

Genes (12):
- ADSS1 (adenylosuccinate synthase 1)
- ADSS2 (adenylosuccinate synthase 2)
- AK4 (adenylate kinase 4)
- AMPD1 (adenosine monophosphate deaminase 1)
- AMPD2 (adenosine monophosphate deaminase 2)
- AMPD3 (adenosine monophosphate deaminase 3)
- GART (phosphoribosylglycinamide formyltransferase, phosphoribosylglycinamide synthetase, phosphoribosylaminoimidazole synthetase)
- GMPR2 (guanosine monophosphate reductase 2)
- GMPS (guanosine monophosphate synthase)
- HPRT1 (hypoxanthine phosphoribosyltransferase 1)
- NT5C2 (5'-nucleotidase, cytosolic II)
- PFAS (phosphoribosylformylglycinamidine synthase)

Link: http://amigo.geneontology.org/amigo/term/GO_0009167
